GO term: gastrulation
Species: Gallus gallus
Database: Gene Ontology annotations
Description: A complex and coordinated series of cellular movements that occurs at the end of cleavage during embryonic development of most animals. The details of gastrulation vary from species to species, but usually result in the formation of the three primary germ layers, ectoderm, mesoderm and endoderm.
Identifier: GO:0007369
Parent terms: is a embryonic morphogenesis
Child terms with annotated genes: gastrulation with mouth forming second (7); formation of primary germ layer (51); cell migration involved in gastrulation (1); convergent extension involved in gastrulation (2); mesodermal to mesenchymal transition involved in gastrulation (2)
Aspect: biological process
Evidence codes: IEA electronic annotation; IEP expression pattern; ISA sequence alignment

Genes annotated directly (2):
- ATVR1 (serine/threonine-protein kinase receptor): involved in, ISA PMID:10885742
- HSPA8 (heat shock protein family A (Hsp70) member 8): involved in, IEP PMID:9707581

Genes annotated directly: involved in, IEA (6):
LMBRD1, NODAL, LOC769000, NR4A3, ZIC3, SMAD2

Further genes annotated to more specific terms (56):
A0A8V0ZI40, ACVR2A, ACVR2B, AHDC1, ATOH8, BMP4, BRD3, CDC73, COL12A1, COL6A1, COL8A1, CRB2, CTR9, DUSP1, DUSP4, DUSP5, EOMES, FGF2, FN1, HOXA11, INHBA, ITGA2, ITGA3, ITGA4, ITGA7,
ITGA8, ITGAV, ITGB1, ITGB2, ITGB3, ITGB5, LAMA3, LAMB1, LHX1, MESP1, MESP2, MIXL1, MMP15, MMP2, MMP9, MSGN1, NPHP3, PAF1, PRICKLE1, RCJMB04_12m8, RTF1, SETD2, SOX17, SOX7, TAF10,
TASOR, TBX19, TBXT, TSKU, UGDH, WLS
